# HOXC11 (homeobox C11)

Organism: Homo sapiens
Source: ChEA3 tissue library, ovary
Content: genes co-expressed with the factor in samples of this tissue

Co-expressed genes (300):
HOXC13, FOXF2, PRPS1, BASP1, BEGAIN, S100P, ALPI, SMOC1, MFSD12, CA9, HMG20B, TLX3, FSTL3, PIERCE2, FOXC2, HOXA11, MYPN, PODXL2, PITX3, RASD2, ADARB1, C1QL1, L1CAM, MSH5-SAPCD1, AFG2B,
MYDGF, FLYWCH2, RAET1G, PPDPFL, RCCD1, NCAPG2, RP1-85D24.1, PRTN3, PAQR4, MAPK4, AFAP1, PRDM12, NUP210P3, BMP2, LAMC3, PKMYT1, CPS1, SMOX, CRTAP, C11orf86, RP11-10I6.2, CDKN2A, SF3A2, SMIM45, AC243587.1,
HMGN2P5, NPY4R2, RP11-404P21.9, HR, CSPG4, KRT7, CAMK2N2, AC005559.3, RP11-521C10.1, KIF26A, IGFL1P1, RP4-655L22.4, TROAP, AVPI1, SAC3D1, C11orf91, PITX1, KB-1027C11.4, AC024162.2, SNAI1P1, FOXF1, AC016717.1, PLP2, BSG, LRP11,
CTD-2139B15.1, RP11-835E18.4, MAGEA3, HPDL, MCAM, VKORC1, PLAC8, CDT1, SPDYC, RP11-411G2.1, DHX33, PRSS21, HPCAL1, SMIM10, PTP4A1, MCTS2, PDXP, RP11-26J3.4, RP11-80H5.5, SAP30, PRR25, FANCA, ADAMTSL4, AHRR, RPA1,
FTSJ1, CRYBB3, PRC1, RP11-666O2.5, TIMP4, HOXC10, FAM229A, CHRNA9, SLC38A5, RP11-977G19.10, PTP4A2P1, WNT6, SEMA3B, GAS2L1P1, NKX2-5, TEDC2, AF277315.13, KYAT1, RRM1, SLC22A14, SERPINB6, CDK2, LY6K, SSR4P1, RP13-685P2.7,
SHCBP1, RP11-577H5.1, ENDOG, DYNC2I2, GAL, TPBG, RP11-562I5.2, ANTKMT, CHAC2, CD320, EIF5A, GMNN, RPP25, HTRA2, MID1IP1, RP11-573D15.1, RPS24P17, FXR2, PGP, UBA52P6, PGM5P4, RASIP1, HAUS6, LRRC26, C1QBP,
FOXM1, TSR3, PSMC3IP, TLCD3A, MXD3, AMH, ADORA2B, CYCSP10, PDF, HCN2, TRAP1, ADGRB2, ZFP57, LRFN4, SLC7A6, SYDE1, OTULINL, UBALD1, LIMCH1, KIFC3, ANKRD13B, RP3-426I6.2, HNRNPAB, F8A3, SLC35G1,
CDA, PPP1R35, RAET1E, MACROD1, SPMIP11, GATA2, SIGMAR1, EGFR, MAGEA2, SLF1, PCNPP1, KIR2DL5A, MYO1E, CPA2, CD55, MAGEA6, NUSAP1, RP11-736N17.11, AC108463.2, MCIDAS, RP11-348A7.1, PSG4, ANKRD9, RP11-15K19.2, TEKTIP1,
ADGRG6, CCL26, TGFBR1, OXCT2, NFKBIL1, CTPS1, PRDX4, SRP9P1, TGFBR3L, DUSP4, IL20RB, MAGEA12, TRAIP, TCF19, HES4, HNRNPA1P16, CTD-2010I16.1, KIR2DS1, DPY19L2P5, VN1R48P, ISX, HMGB3P31, BAG1, RP11-313M3.1, RP11-546B8.6,
PRAF2, RBM3, RHEB, PPIA, PAXX, GLP2R, ISCA1P1, FUCA2, MTARC1, CRKL, GALR3, RP11-350O14.18, RP11-187C18.3, TYMS, PRR35, MTCO1P30, FHOD1, HAGHL, GLRX2, SLC16A3, SENP3, DCUN1D5, PVR, IMPA2, CLCA1,
DUT, MEX3D, HOXA13, DEFA9P, MCM7, PXN, SSRP1, HNRNPA1, MNX1, PRR22, C9orf40, CDKN2C, MAGEB2, ASIC1, ZNF488, PKN3, HCCS, MGAT5B, CLPP, PPT2, SLC16A6, PTGES3L-AARSD1, RP11-2C24.5, RP11-77B22.1, SHB,
TRIP13, PYCR1, C20orf141, FTLP12, PIMREG, NLE1, PGK1, RP11-5A19.5, MLLT1, ISL2, AK4P3, CKB, ZNF602P, DAZAP1, EIF4HP2, OSBP2, TUBG1, RPUSD3, EVX1, CENPH, SIRT6, MZT2B, RPL23P2, RP11-274B21.3, DBIL5P
